Organism: Xenopus tropicalis
Source: Xenbase phenotype annotations

Genes whose perturbation gives this phenotype (1):
- hpse2 (heparanase 2 (inactive)): morpholino injection PMID:24691552

Phenotype: abnormally undifferentiated alimentary system
Abnormal(ly) undifferentiated of alimentary system (Temporary definition).
Identifier: XPO:0115391
